ZNF277 (zinc finger protein 277)
Homo sapiens, ChEA3 tissue library, hematopoietic

Content: genes co-expressed with the factor in samples of this tissue

Co-expressed genes (300):
IMMP1LP2 RP5-878I13.2 OR5M7P SLC25A51P1 RP3-378P9.1 MRPS5P4 RBMY2AP RP11-332E19.1 OR2A25 RP11-52M17.1 OR52S1P RP11-638D14.1 KRTAP3-2 HSPD1P21 OR10S1 RBMY2CP RBMY2DP DNAJC19P3 RP11-468N14.5 CDRT15P5 AC005626.3 RP11-521F1.1 RP11-642E20.3 EYA2 AC016694.2
RP11-79J24.1 FAM181A NUTF2P4 RP3-422G23.3 TOMM22P2 OR2W5 HMGN2P18 MTCO3P1 OR5G5P CTD-2218K11.3 CYCTP RP11-339A11.3 RP13-526J3.1 RP11-332P22.2 NPAS3 RP11-583F24.7 RP5-984P4.1 IGHVII-30-1 KLHL41 RP11-638L3.2 HSPE1P13 OR2I1 RP11-184C23.4 TFAP2D REG3A
RAX RP11-64C12.7 RP11-718L23.1 OR5H8 PHB1P17 C3orf22 SMIM12P1 RP11-533K9.3 BTBD16 GGT2P KRT76 RP11-618I10.2 PCMTD1P3 OR5H7P NOPCHAP1 DEFA10P CABS1 RP11-534I8.1 NNAT AC126365.1 ENPP7P4 ZSWIM5P2 KIF2B MTCO2P31 AGAP10P
ENPP7P8 ARB2BP RP11-316E14.2 RP11-349A22.2 CH17-64J14.4 PRSS58 SLC25A52 SLC25A1P3 RP11-89A16.1 RP11-812E19.13 GUCY2C EMID1 CCDC13 IKBIP RP11-65B23.3 ASS1P11 RPAP2 AGAP7P AGAP12P OR13C7 PLEKHD1 RGSL1 RP11-505O17.1 SLC17A1 AC008132.14
OR6P1 OR5D3 NPY4R ZNF471 PPP2R2B ZSWIM5 CSMD2 Z95704.3 FGD4 MTERF1 ASB3 FRK USP17L16P OSCAR RP11-56O18.1 SYNPR LRAT ADH1B MAS1LP2 ARHGAP42P3 KCNV1 PON3 TRGVB CTD-2128F4.1 SLC35F4
TBX5 TSPY20P KRT18P17 FERMT2 ZNF603P RP11-435I10.5 NPY4R2 RP11-434J24.3 AKR1B15 RP11-629O4.1 ZNF736P3Y AC117947.1 MAGEB5 RP11-450H5.3 RP11-298E10.1 RP11-56H16.1 RP11-571E6.4 RP11-485O14.1 MRPS5 GAS2L1P2 GPR139 GSTO2 RP11-26C10.1 FAM151A PDGFC
KB-1247B1.1 OR13H1 RP11-416K24.1 SLC35G5 RP11-492I2.1 EIF4A1P1 ZNF571 OR1D3P RP11-96C23.11 HELQ RNF157 RP3-416J7.1 RPL21P38 RNASE9 CYP3A5 NAIP KRTAP21-1 ZNF123P TRHDE PTCHD1 FAM47E-STBD1 BRD10 RP11-536C10.3 KIAA1328 NEB
RAB9BP1 FAM228B RP11-1081L13.5 RP11-730A19.5 ERAP1 CACNA1D RP3-445O10.1 SRRM4 NBPF15 DDI1 PMS1 RDH16 CALML3 CYP4F11 AKR1C4 ENTHD1 CTPS2 TSPY6P MTCO1P51 RP11-241F15.9 CTD-2272G21.3 H2AC2P BEAN1 ENPP6 CCDC90B
MYOM3 TUBB8P4 TPH2 PDE6A RP11-983G14.5 HMGB3P13 C9orf152 TRBV5-2 MFSD6L PSG4 STK31 TANC2 SHFL IMMTP1 BOD1P1 RPL19P18 PPP1R17 CMC2 USP17L20 IL10 ZNF429 ADAMTSL3 OR52Z1 C4orf17 KRT8P34
COMMD10 ANKFN1 AL049794.1 HNF4GP1 FEM1AP4 TFPI CC2D2A ANKRD20A8P TRMT10A LTO1 MTARC1 H2BC16P AAK1 NME7 TOPORSLP SLC5A11 SLC9A4 RP11-322D14.1 CLEC4C LRRC57 FLRT2 AC005077.8 TRIM4 P3H4 BP-2189O9.2
MIPOL1 NUBPL EIF1P2 RP11-313I2.5 MTATP6P22 NECTIN4-AS1 POU2AF1 EXOC6 TTI2 CASP16P NEGR1 AC098614.3 ANKRD20A3P TSG101 CALHM5 RP11-402K9.1 SSTR2 SHC4 HMCN2 AGAP4 MTND5P30 SPRR3 CHAF1B SLC27A5 C2orf81
CCDC30 DOCK11 RP11-46H11.2 WNT9B KLHL12 AAMDC EPS8 TNFRSF19 OR52E4 INTU ARHGEF33 BEND6 CTC-278L1.1 CEACAMP3 RPP14 OVCH2 TTC7B ZNF124 SCNN1A IL1RAP NKX2-2 SYTL2 OR52Y1P CCNB3P1 ZNF670-ZNF695
